Organism: Gallus gallus
Source: Gene Ontology annotations
Aspect: cellular component
Evidence codes: IEA electronic annotation

Genes annotated directly: located in, IEA (26):
- SCG3 (secretogranin III)
- CPE (carboxypeptidase E)
- ECE2 (endothelin converting enzyme 2)
- SPRED2 (sprouty related EVH1 domain containing 2)
- PTPRN (protein tyrosine phosphatase, receptor type N)
- SYT1 (synaptotagmin 1)
- SNTB2 (syntrophin beta 2)
- ITPR3 (inositol 1,4,5-trisphosphate receptor type 3)
- VAMP7
- PAM (peptidylglycine alpha-amidating monooxygenase)
- SLC17A5 (solute carrier family 17 member 5)
- CA4 (carbonic anhydrase 4)
- CDC50A (cell division cycle 50 P4-ATPase accessory subunit A)
- SLC30A8 (solute carrier family 30 member 8)
- ITPR1 (inositol 1,4,5-trisphosphate receptor type 1)
- KIF1A (kinesin family member 1A)
- RPH3AL (rabphilin 3A-like (without C2 domains))
- SORL1 (sortilin related receptor 1)
- SYT10 (synaptotagmin 10)
- SLC30A5 (solute carrier family 30 member 5)
- SYT9 (synaptotagmin IX)
- KIF1B (kinesin family member 1B)
- SLC30A3 (solute carrier family 30 member 3)
- ITPR2 (inositol 1,4,5-trisphosphate receptor type 2)
- SYTL4 (synaptotagmin like 4)
- SYT6 (synaptotagmin 6)

Further genes annotated to more specific terms (103):
LOC107049953, A0A8V1AB59, SYT8, AFTPH, ATM, AP1G1, AP2B1, AP4B1, RPH3A, ATP6V0C, SV2C, A0A8V0Y343, PEF1, SYNRG, PHF24, SLC18A3, LOC415414, SLC18B1, SEC22B, SEC24D, PTPRD, VTI1B, SCAMP5, UNC13A, RAC1,
SVOP, CLTA, AP1S2, SYT12, VMA21, SV2B, STX10, A0A8V0ZNI0, SLC32A1, SYT13, RAB26, CPLX3, SYN2, A0A8V0Z2H4, ATP6V1G1, SEC16B, SAR1A, SEC23IP, SYT7, LOC107050649, SEC24A, STX17, VTI1A, SEC23A, CLTB,
BORCS5, ATP6V1B2, ATP6AP2, CLTC, SLC17A8, SEC24C, SLC35F1, SYT2, SREBF1, LAMP5, DTNBP1, ANP32E, ARPC2, CLBA1, CLTCL1, GOSR2, SCAP, AP1M1, PDCD6, DNM1L, A0A8V0X654, BCL2L1, SREBF2, AP1B1, SEC23B,
DLG2, OTOF, SYPL1, SLC35G2, MCTP1, AP1S3, ICA1, ATP6V0A1, PHAF1, SEC31B, USO1, RAB3A, ATP6V1G3, SEC31A, PTPRS, SLC35D3, SV2A, RASSF9, TMEM163, MCTP2, AMPH, SLC18A2, SEC24B, SEC16A, STX1A,
SLC5A7, TAFA4, SYPL2

GO term: transport vesicle membrane
The lipid bilayer surrounding a transport vesicle.
Identifier: GO:0030658
Synonyms: constitutive secretory pathway transport vesicle membrane
Parent terms: is a cytoplasmic vesicle membrane; is a bounding membrane of organelle; part of transport vesicle
Child terms with annotated genes: ER to Golgi transport vesicle membrane (25); trans-Golgi network transport vesicle membrane (17); cytoplasmic side of transport vesicle membrane (1); exocytic vesicle membrane (68)
